intercellular canaliculus
Homo sapiens, Harmonizome dataset COMPARTMENTS Curated Protein Localization Evidence Scores

An extremely narrow tubular channel located between adjacent cells. An instance of this is the secretory canaliculi occurring between adjacent parietal cells in the gastric mucosa of vertebrates. (Gene Ontology, GO_0046581)

Set type: cellular component
Association: protein-cellular component associations by integrating evidence from manual literature curation
Measurement: association by literature curation

Genes (7):
- MTDH (metadherin)
- ABCB4 (ATP binding cassette subfamily B member 4)
- STARD10 (StAR related lipid transfer domain containing 10)
- TJP1 (tight junction protein 1)
- ABCC2 (ATP binding cassette subfamily C member 2)
- ABCB11 (ATP binding cassette subfamily B member 11)
- DPP4 (dipeptidyl peptidase 4)
